RMUGS-ovary
Homo sapiens, Enrichr library Achilles fitness

Set type: genes whose shRNA knockdown changes the fitness of a cancer cell line more than in other lines
Resource: http://www.broadinstitute.org/achilles

Fitness increased (169):
KRT1, ROCK2, TGFB1I1, PPP1R10, PTENP1, ANAPC2, ZKSCAN1, TFRC, VN1R5, ZKSCAN4, SLC35E4, ST8SIA2, NDUFA10, HLA-E, PLSCR4, SRPRA, PAWR, BARHL1, CAPN5, PUF60, SLC35E2B, GATAD1, CAD, MPG, NOCT,
PARP10, CASP8, ARID1A, NDC1, FAS, PSMD11, FFAR2, ACOT12, CHRNA1, PLPP1, CBLL2, PARP8, IRF2BP2, SREBF1, MTCH2, CTSB, PRPF3, ZNF417, ZNF714, RUVBL1, TVP23A, HMOX2, ADAR, KIR2DS4, HRG,
ARF5, MMP28, TRPM2, RP1, SLX1A-SULT1A3, UBE3A, MCHR1, RNF17, FBXO9, PKM, PSME1, UGP2, KMT2A, STX17, NOP16, TRMT9B, ERBB2, SUB1, DCTN4, NCBP1, PAF1, OR56B1, RNF24, CYP2R1, ANAPC16,
PPP2R2D, ADGRF1, ZNF672, BRD2, PDCD6IP, PADI3, CDAN1, CLXN, COX4I1, AP2M1, PXMP4, FURIN, WFDC11, TEC, SPR, AGTR1, UBE2I, PLXNA4, ZNF362, PTGR2, ARPIN-AP3S2, GPS1, TAF8, BST2, PTEN,
SLC31A1, IFNA2, RNF168, EPCAM, SPOCK3, SLC2A11, SULT1A3, PAN3, TXNDC15, SPINK2, GAPDH, SULT1A4, GPR174, NLRP3, TP53BP1, BLOC1S5-TXNDC5, CEPT1, IFIT3, BPTF, RRM1, CIRSR, MFRP, AHCY, RBM15, ZNF141,
RTRAF, PSMA7, XIAP, OR2L3, BCR, NUDT11, ZNF702P, AP1S3, SLC19A3, CSF3R, CSE1L, SLC4A9, SCAP, LSR, PLK2, IL27RA, MRM2, DCLRE1B, PPP4R1, DECR1, CABP1, BCHE, TXNDC5, UVRAG, MOB3A,
ZNF860, IRF2BPL, EXOSC4, C1QTNF5, POC1A, TP53, NUDT10, CBR1, STX1B, IL12RB1, SLC17A7, GALNT18, FBXW2, PSMD7, FBXO24, POLE, HNF4G, SLX1B-SULT1A4, SLC28A2

Fitness decreased (173):
ABL2 ABLIM3 ACADL ACP7 ACTB ADAMTS18 ADGRD2 ADORA1 AGBL3 AMPD3 ANXA8 APOBEC3G ARF4 ARHGEF25 CACNA1F CACNA2D2 CACNA2D3 CALML3 CAND1 CCR7 CELA2B CHFR CHST1 CHST14 CNGB3
COX8A CTDSP1 CTU1 CX3CL1 CYP2C9 CYP3A7 CYP3A7-CYP3A51P D2HGDH DDX18 DHX29 DLG5 DNASE1L2 DSCAM DTX1 DUSP18 ELAC2 EP300 ERF ERG EXOC2 FAM120A FNTA FOXD4L4 FOXD4L5 FUBP3
FZD8 GALNS GNB1L GPR143 GPX1 GRHL2 GRK7 GRSF1 GSR GTPBP1 GTPBP3 H2AC18 H2AC19 H2AC20 H4C13 HIF1A HOXA10 HSD11B1L HTR1D HTRA4 IARS2 ICMT IFT27 IGF2 IL1B
IL1R1 ITGA4 ITGB4 KCNA6 KISS1 KLK8 L3MBTL1 L3MBTL2 LAMA3 LHX5 LHX8 LOC390705 LOC647208 LRP3 MLC1 MNT MORC3 MRPL38 MRPS21 MTRR MXD3 MYBL2 MYCBP2 NDUFB7 NDUFB9
NPTN NSMCE1 OC90 OLIG3 OR2G2 OR2S2 OR2T1 OTUD7A OXSM PAN2 PAPSS2 PCDHB9 PCDHGA10 PDCD1LG2 PEX1 PIK3CD PLCD3 PLCH1 PLXNB1 PMM1 PNPT1 POLR1C PPP2R3B PTGDS PTGER1
RAB11FIP5 RAB33A RAB43 RNASEH2A RPA2 RPL37 RPS15 RPS6 RPSA RYR1 SDS SGCE SHOX2 SIRPA SLC16A8 SLC25A13 SLC30A9 SLC35B4 SLC5A11 SLC7A2 SMARCA4 SOX14 SPARC SULT1C4 SUPV3L1
SYT3 SYT9 TBC1D9B TEAD1 TEAD3 TENM1 TGIF1 TP73 TRIM26 TRIM36 TRIM41 TRPM6 TRRAP TTLL4 TUSC1 TWF1 UBC UBE3B UBR5 UNKL USP40 ZNF146 ZRANB2
